Relations of Homo sapiens MYO1D in curated interaction databases, through Pathway Commons

MYO1D interacts with ABRA (BioGRID) [PMID 33961781]; ACE2 (BioGRID) [PMID 34709727]; ACTB (BioGRID) [PMID 33961781]; ACTC1 (BioGRID) [PMID 30890647]; AHCY (IntAct) [PMID 28877994]; ANK2 (IntAct/BioGRID) [PMID 26949739]; ANLN (BioGRID) [PMID 33961781]; ANO7 (BioGRID) [PMID 32176628]; AR (BioGRID) [PMID 32814769]; ATG16L1 (BioGRID) [PMID 30196744]; ATP6V1A (IntAct) [PMID 21674799]; ATP6V1B1 (BioGRID) [PMID 21674799]; BBS7 (IntAct/BioGRID) [PMID 28514442]; BIRC3 (BioGRID) [PMID 30948266]; BMI1 (IntAct) [PMID 34316702]; BTD (IntAct/BioGRID) [PMID 28514442, 33961781]; BTF3 (BioGRID) [PMID 33644029]; C11orf52 (BioGRID) [PMID 34079125]; CALM1 (BioGRID) [PMID 35271311]; CALM2 (BioGRID) [PMID 35271311]; CALM3 (BioGRID) [PMID 35271311]; CANX (IntAct/BioGRID) [PMID 29568061]; CAPZB (BioGRID) [PMID 35271311]; CASQ2 (BioGRID) [PMID 33961781]; CCDC8 (BioGRID) [PMID 24711643].
MYO1D interacts with CCNF (BioGRID) [PMID 33729478]; CDH5 (IntAct/BioGRID) [PMID 28514442]; CDK9 (BioGRID) [PMID 27684187]; CFTR (IntAct/BioGRID) [PMID 26618866, 29924966, 36012204]; CHUK (IntAct) [PMID 14743216]; CIAO1 (IntAct) [PMID 17353931]; CIAO2A (BioGRID) [PMID 33961781]; CLEC4D (BioGRID) [PMID 34709727]; CLEC4E (BioGRID) [PMID 34709727]; COX15 (IntAct/BioGRID) [PMID 29128334]; COX4I1 (IntAct/BioGRID) [PMID 29568061]; CTSB (BioGRID) [PMID 34709727]; CTSL (BioGRID) [PMID 34709727]; CTSS (BioGRID) [PMID 34709727]; CTTN (IntAct) [PMID 28877994]; CUL1 (IntAct/BioGRID) [PMID 21145461]; CUL3 (BioGRID) [PMID 35563538]; DAPK1 (IntAct/BioGRID) [PMID 25852190, 32707033]; DBN1 (BioGRID) [PMID 33961781]; DKK3 (IntAct/BioGRID) [PMID 28514442, 33961781]; DLST (IntAct/BioGRID) [PMID 29128334]; DNAI2 (IntAct/BioGRID) [PMID 28514442]; DPP4 (BioGRID) [PMID 34709727]; ECT2 (BioGRID) [PMID 22990118]; EGFR (BioGRID) [PMID 24797263].
MYO1D interacts with EID1 (IntAct/BioGRID) [PMID 28514442]; EPB41L4A (BioGRID) [PMID 34079125]; EPHA1 (IntAct/BioGRID) [PMID 35384245]; EPHA2 (IntAct/BioGRID) [PMID 35384245]; EPHA6 (IntAct/BioGRID) [PMID 35384245]; ERLEC1 (BioGRID) [PMID 33961781]; ESR2 (IntAct/BioGRID) [PMID 21182203, 29509190]; FBXO25 (BioGRID) [PMID 20473970]; FBXO40 (IntAct/BioGRID) [PMID 28514442, 33961781]; FLOT1 (BioGRID) [PMID 34079125]; FOS (IntAct/BioGRID) [PMID 35140242]; FTL (BioGRID) [PMID 33961781]; FURIN (BioGRID) [PMID 34709727]; GAGE5 (BioGRID) [PMID 33961781]; GJA1 (BioGRID) [PMID 34079125]; GLDC (BioGRID) [PMID 34244482]; GOLGA2 (IntAct/BioGRID) [PMID 29568061]; HASPIN (IntAct/BioGRID) [PMID 32707033]; HAVCR2 (IntAct/BioGRID) [PMID 28514442, 33961781]; HDAC6 (BioGRID) [PMID 35676659]; HHIPL1 (BioGRID) [PMID 33961781]; HSPA2 (BioGRID) [PMID 33961781]; HSPA6 (BioGRID) [PMID 33961781]; HSPA8 (BioGRID) [PMID 33961781]; IFITM1 (BioGRID) [PMID 34709727].
MYO1D interacts with IFITM3 (BioGRID) [PMID 34709727]; IKBKG (IntAct) [PMID 14743216]; ILK (IntAct/BioGRID) [PMID 17353931]; INS (BioGRID) [PMID 32457219]; INSRR (IntAct/BioGRID) [PMID 35384245]; KIF20A (BioGRID) [PMID 31586073]; KRAS (BioGRID) [PMID 34079125]; L1TD1 (IntAct) [PMID 25702638]; LCK (BioGRID) [PMID 34079125]; LGALS9 (BioGRID) [PMID 31995728]; LOXL2 (BioGRID) [PMID 31409639]; LRRK2 (IntAct/BioGRID) [PMID 20876399, 24725412]; LSP1 (IntAct/BioGRID) [PMID 28514442]; LURAP1 (BioGRID) [PMID 33961781]; LYN (BioGRID) [PMID 34079125]; MAP3K1 (IntAct) [PMID 14743216]; MAP3K3 (IntAct) [PMID 14743216]; MAPT (IntAct) [PMID 35063084]; MARCKS (BioGRID) [PMID 34079125]; MDC1 (BioGRID) [PMID 22990118]; MYC (IntAct/BioGRID) [PMID 21150319, 35013218]; NAPA (IntAct) [PMID 28877994]; NAPG (IntAct) [PMID 28877994]; NEXN (IntAct/BioGRID) [PMID 28514442]; NFE2L2 (IntAct) [PMID 34591642].
MYO1D interacts with NIN (BioGRID) [PMID 28718761]; NR3C1 (BioGRID) [PMID 31182584]; OCLN (BioGRID) [PMID 34079125]; OIT3 (BioGRID) [PMID 33961781]; PAN2 (BioGRID) [PMID 23398456]; PARP2 (IntAct) [PMID 21812934]; PAXIP1 (BioGRID) [PMID 22990118]; PBXIP1 (BioGRID) [PMID 33961781]; PCBP1 (BioGRID) [PMID 35102251]; PDGFRA (IntAct/BioGRID) [PMID 35384245]; PDHA1 (IntAct/BioGRID) [PMID 29128334]; PELO (IntAct/BioGRID) [PMID 17353931]; PEX19 (IntAct/BioGRID) [PMID 26186194, 28514442, 33961781]; PHB1 (BioGRID) [PMID 27025967]; PHGDH (IntAct) [PMID 28877994]; PHLDA3 (IntAct) [PMID 17353931]; PIK3CA (IntAct) [PMID 34591642]; PIM3 (IntAct/BioGRID) [PMID 32707033]; PLEKHA4 (BioGRID) [PMID 31091453]; PLEKHA7 (IntAct) [PMID 28877994]; PLEKHG3 (BioGRID) [PMID 33961781]; PNMA8A (BioGRID) [PMID 33961781]; PPP1CA (IntAct/BioGRID) [PMID 19389623]; PPP4C (IntAct) [PMID 17353931]; PPP6R2 (IntAct/BioGRID) [PMID 28514442].
MYO1D interacts with PRKD1 (IntAct/BioGRID) [PMID 31980649]; PSMA1 (IntAct/BioGRID) [PMID 29568061]; PSMC4 (IntAct/BioGRID) [PMID 28514442, 33961781]; PTEN (BioGRID) [PMID 26561776]; PTP4A3 (BioGRID) [PMID 33961781]; RAB11A (BioGRID) [PMID 34079125]; RAB35 (BioGRID) [PMID 34079125]; RASA1 (IntAct/BioGRID) [PMID 31980649]; RECQL4 (BioGRID) [PMID 29229926]; RHOB (BioGRID) [PMID 31871319]; RHOF (BioGRID) [PMID 31871319]; RHOJ (BioGRID) [PMID 31871319]; RHOQ (BioGRID) [PMID 31871319]; RHOU (BioGRID) [PMID 31871319]; RIPK2 (IntAct) [PMID 14743216]; RIPK3 (IntAct) [PMID 14743216]; RMND1 (BioGRID) [PMID 32877691]; RPL37 (BioGRID) [PMID 34133714]; RPN1 (IntAct) [PMID 28877994]; RPRD1B (IntAct) [PMID 28877994]; RPSA (IntAct) [PMID 28877994]; RRBP1 (IntAct) [PMID 28877994]; RSPRY1 (IntAct) [PMID 28877994]; SAFB (IntAct) [PMID 28877994]; SCN3B (IntAct/BioGRID) [PMID 28514442].
MYO1D interacts with SDC4 (IntAct) [PMID 28877994]; SEC13 (IntAct) [PMID 28877994]; SEC23A (IntAct) [PMID 28877994]; SEC23B (IntAct) [PMID 28877994]; SEC24C (IntAct) [PMID 28877994]; SEH1L (IntAct) [PMID 28877994]; SEMA7A (IntAct) [PMID 28877994]; SEPHS1 (IntAct) [PMID 28877994]; SEPTIN2 (IntAct) [PMID 28877994]; SEPTIN7 (IntAct) [PMID 28877994]; SERPINH1 (IntAct) [PMID 28877994]; SET (IntAct) [PMID 28877994]; SETD1A (IntAct) [PMID 28877994]; SF1 (IntAct) [PMID 28877994]; SFPQ (IntAct) [PMID 28877994]; SGF29 (IntAct) [PMID 28877994]; SGTA (IntAct) [PMID 28877994]; SH3BGRL (IntAct/BioGRID) [PMID 31980649]; SH3GL1 (IntAct) [PMID 28877994]; SH3KBP1 (IntAct) [PMID 28877994]; SHC1 (IntAct/BioGRID) [PMID 19380743]; SHKBP1 (IntAct) [PMID 28877994]; SIPA1L3 (IntAct) [PMID 28877994]; SIRT7 (BioGRID) [PMID 22586326]; SKP1 (BioGRID) [PMID 33961781].
MYO1D interacts with SLBP (IntAct) [PMID 28877994]; SLFN11 (BioGRID) [PMID 33863777]; SLITRK2 (BioGRID) [PMID 33961781]; SMN1 (IntAct) [PMID 28877994]; SMN2 (IntAct) [PMID 28877994]; SMTN (IntAct) [PMID 28877994]; SMURF1 (BioGRID) [PMID 34662580]; SNAI1 (BioGRID) [PMID 29331416]; SNRNP70 (IntAct) [PMID 28877994]; SNW1 (IntAct) [PMID 28877994]; SNX9 (IntAct) [PMID 28877994]; SORBS1 (IntAct) [PMID 28877994]; SORBS2 (IntAct) [PMID 28877994]; SPHK1 (IntAct) [PMID 25216046]; SPINT1 (IntAct) [PMID 28877994]; SPTAN1 (IntAct) [PMID 28877994]; SPTBN1 (IntAct) [PMID 28877994]; SQSTM1 (IntAct) [PMID 28877994]; SRC (IntAct) [PMID 28877994]; SRRM2 (IntAct) [PMID 28877994]; SRRT (IntAct) [PMID 28877994]; SSH1 (IntAct/BioGRID) [PMID 27880917]; SSH2 (IntAct/BioGRID) [PMID 27880917]; SSR1 (IntAct) [PMID 28877994]; STAT1 (IntAct/BioGRID) [PMID 35140242].
MYO1D interacts with STAU1 (BioGRID) [PMID 30948266, 36232890]; STOML2 (IntAct) [PMID 28877994]; STON2 (IntAct) [PMID 28877994]; STYK1 (IntAct/BioGRID) [PMID 35384245]; TBC1D9B (IntAct/BioGRID) [PMID 26186194, 28514442, 33961781]; TBCK (IntAct/BioGRID) [PMID 32707033]; TFCP2 (BioGRID) [PMID 31501420]; TFIP11 (BioGRID) [PMID 34133714]; TFRC (BioGRID) [PMID 34709727]; TIPARP (BioGRID) [PMID 35439318]; TMOD2 (BioGRID) [PMID 33961781]; TMOD3 (BioGRID) [PMID 33961781]; TMPO (BioGRID) [PMID 28902428]; TMPRSS2 (BioGRID) [PMID 34709727]; TNF (BioGRID) [PMID 27545878]; TOP3B (BioGRID) [PMID 34709727]; TOR1AIP2 (IntAct/BioGRID) [PMID 28514442, 33961781]; TP53 (BioGRID) [PMID 32807901]; TPX2 (BioGRID) [PMID 33961781]; TRIM31 (BioGRID) [PMID 34650049]; TRMT61B (IntAct/BioGRID) [PMID 29568061]; TSC22D1 (IntAct) [PMID 17353931]; TUBA1A (IntAct) [PMID 27291054]; TUBB3 (IntAct) [PMID 27291054]; UBASH3B (IntAct/BioGRID) [PMID 19380743].
MYO1D interacts with UBB (IntAct/BioGRID) [PMID 26186194, 28514442, 33961781]; UBE2O (BioGRID) [PMID 36273042]; UBXN6 (BioGRID) [PMID 33961781]; USP11 (BioGRID) [PMID 33567341]; VCP (BioGRID) [PMID 29540532]; VIRMA (BioGRID) [PMID 29507755]; VSIG4 (BioGRID) [PMID 26186194]; YAP1 (BioGRID) [PMID 31501420]; ZIC3 (IntAct/BioGRID) [PMID 35140242]; ZNF746 (BioGRID) [PMID 25315684]; ZNRD2 (IntAct/BioGRID) [PMID 28514442, 33961781].